Organism: Homo sapiens
Source: DISEASES (Jensen lab), knowledge channel; confidence from 1 to 5

Genes annotated directly: confidence 4, UniProtKB-KW (66):
ADCY3 ADIPOQ ADRB3 AFF4 AGRP ALMS1 ARL6 ASIP BBIP1 BBS1 BBS10 BBS12 BBS2 BBS4 BBS5 BBS7 BBS9 CARTPT CCDC28B CELA2A CEP19 CEP290 CFAP418 CNR1 CPE
DYRK1B EIF2S3 ENPP1 ENPP2 FTO GNAS HDAC8 IFT172 IFT27 IFT74 INPP5E KIDINS220 KIF7 LAS1L LEP LEPR LIPE LZTFL1 MAGEL2 MC4R MKKS MKS1 MRAP2 NR0B2 NTRK2
PCSK1 PNPLA3 POMC PPARG RETN SDCCAG8 SLC6A14 TMEM67 TRIM32 TTC21B TTC8 TUB UCP1 UCP3 VPS13B WDPCP

Further genes annotated to more specific terms (2):
- AANAT (aralkylamine N-acetyltransferase)
- OCA2 (OCA2 melanosomal transmembrane protein)

Term: obesity
An overnutrition that is characterized by excess body fat, traditionally defined as an elevated ratio of weight to height (specifically 30 kilograms per meter squared), has material basis in a multifactorial etiology related to excess nutrition intake, decreased caloric utilization, and genetic susceptibility, and possibly medications and certain disorders of metabolism, endocrine function, and mental illness.
Identifier: DOID:9970
Synonyms: obesity disorder
Parent terms: is a overnutrition; is a Overweight
Child terms with annotated genes: Cohen syndrome (1); morbid obesity (1); Prader-Willi syndrome (2)
